Structure: rest of interstitium of the testis
Species: Mus musculus
Database: Alliance of Genome Resources curated wild-type expression
Identifier: EMAPA:19176
Parent terms: part of interstitium of the testis
Aspect: anatomical structure

Genes expressed here (3):
- Arl13b (ADP-ribosylation factor-like 13B): (TS21, immunohistochemistry) PMID:25224227
- Mef2a (myocyte enhancer factor 2A): (TS26, immunohistochemistry) PMID:24694307; (TS28, immunohistochemistry) PMID:24694307; 1 more
- Tgfbr3 (transforming growth factor, beta receptor III): (TS28, immunohistochemistry) PMID:18236212
